Relations of Saccharomyces cerevisiae RAI1 in curated interaction databases, through Pathway Commons

RAI1 interacts with AMN1 (IntAct) [PMID 16429126]; ART5 (IntAct) [PMID 17559233]; ATG13 (IntAct) [PMID 17559233]; CDC25 (IntAct) [PMID 16429126, 17559233]; CDH1 (IntAct) [PMID 17559233]; HLR1 (IntAct) [PMID 17559233]; LRE1 (IntAct) [PMID 17559233]; LSP1 (IntAct) [PMID 17559233]; MAF1 (IntAct) [PMID 17559233]; MCM10 (IntAct) [PMID 17559233]; MHP1 (IntAct) [PMID 17559233]; MKS1 (IntAct) [PMID 17559233]; MRPS28 (IntAct) [PMID 16429126]; NPR1 (IntAct) [PMID 17559233]; PAB1 (BioGRID) [PMID 22836166]; PEF1 (IntAct) [PMID 17559233]; PTK1 (IntAct) [PMID 17559233]; PTK2 (IntAct) [PMID 17559233]; RBL2 (IntAct) [PMID 17559233]; RCN2 (IntAct) [PMID 17559233]; ROD1 (IntAct) [PMID 17559233]; RPF2 (BioGRID) [PMID 21926967]; RPL10 (IntAct/BioGRID) [PMID 12612077, 16429126]; RPL13A (BioGRID) [PMID 12612077]; RPL18A (BioGRID) [PMID 12612077].
RAI1 interacts with RPL27A (IntAct/BioGRID) [PMID 12612077, 16429126]; RPL3 (IntAct/BioGRID) [PMID 12612077, 16429126]; RPL30 (IntAct/BioGRID) [PMID 12612077, 16429126]; RPL36A (BioGRID) [PMID 12612077]; RPL7A (BioGRID) [PMID 12612077]; RPS13 (IntAct/BioGRID) [PMID 12612077, 16429126]; RPS15 (BioGRID) [PMID 12612077]; RPS17B (IntAct/BioGRID) [PMID 16429126]; RPS20 (IntAct) [PMID 16429126]; RPS3 (IntAct/BioGRID) [PMID 12612077, 16429126, 17559233]; RPS5 (IntAct/BioGRID) [PMID 12612077, 16429126]; SAP1 (IntAct) [PMID 17559233]; SLX4 (IntAct) [PMID 17559233]; SND1 (IntAct) [PMID 17559233]; SNT1 (IntAct) [PMID 17559233]; SSA1 (IntAct) [PMID 17559233, 19536198]; SSA2 (IntAct) [PMID 17559233, 19536198]; SYT1 (IntAct) [PMID 17559233]; UTP6 (IntAct) [PMID 17559233]; VPS29 (IntAct) [PMID 16429126]; VPS35 (IntAct) [PMID 16429126]; XBP1 (IntAct) [PMID 17559233].